Organism: Homo sapiens
Source: Probes & Drugs

Targets (19):
- ABL1 (ABL proto-oncogene 1, non-receptor tyrosine kinase): cellular pActivity 6.79
- AURKB (aurora kinase B): biochemical pActivity 6.36
- CCNA2 (cyclin A2): biochemical pActivity 6.19
- CCNB1 (cyclin B1): biochemical pActivity 5.5
- CCNT1 (cyclin T1): biochemical pActivity 5.68
- CDK1 (cyclin dependent kinase 1): biochemical pActivity 5.5
- CDK2 (cyclin dependent kinase 2): biochemical pActivity 6.19
- CDK5 (cyclin dependent kinase 5): biochemical pActivity 6.72
- CDK5R1 (cyclin dependent kinase 5 regulatory subunit 1): biochemical pActivity 6.72
- CDK9 (cyclin dependent kinase 9): biochemical pActivity 5.68
- CLK1 (CDC like kinase 1): biochemical pActivity 8.1
- CSNK1E (casein kinase 1 epsilon): cellular pActivity 7.0
- DYRK1A (dual specificity tyrosine phosphorylation regulated kinase 1A): biochemical pActivity 7.89
- GSK3A (glycogen synthase kinase 3 alpha): biochemical pActivity 5.33
- GSK3B (glycogen synthase kinase 3 beta): biochemical pActivity 6.48; cellular pActivity 7.28
- HASPIN (histone H3 associated protein kinase): biochemical pActivity 8.7
- JAK3 (Janus kinase 3): cellular pActivity 6.92
- PGK1 (phosphoglycerate kinase 1): biochemical pActivity 4.43
- PIM1 (Pim-1 proto-oncogene, serine/threonine kinase): biochemical pActivity 7.54

Compound: CHR-6494
